# nucleotidase activity

Organism: Schizosaccharomyces pombe
Source: Gene Ontology annotations
Aspect: molecular function
Evidence codes: IBA biological aspect of ancestor

Catalysis of the reaction: a nucleotide + H2O = a nucleoside + phosphate.

Genes annotated directly (1):
- SPOM_SPAC24B11.05 (pyrimidine 5'-nucleotidase): enables, IBA

Further genes annotated to more specific terms (7):
- hdd1 (metal-dependent HD domain-containing phosphohydrolase)
- SPOM_SPAC17G6.03 (phosphoprotein phosphatase)
- exo2 (exonuclease II Exo2)
- SPOM_SPBPB2B2.06C (phosphoprotein phosphatase)
- tol1 (3'(2'),5'-bisphosphate nucleotidase/inositol-1,4-bisphosphate 1-phosphatase)
- SPOM_SPAC1039.02 (phosphoprotein phosphatase)
- isn1 (IMP 5'-nucleotidase)

Identifier: GO:0008252
Parent terms: is a phosphatase activity
Child terms with annotated genes: 5'-nucleotidase activity (7); 3'(2'),5'-bisphosphate nucleotidase activity (1)
